GO0043923 positive regulation by host of viral transcription
Mus musculus, miEAA, miRWalk GO mature

microRNAs (16):
mmu-miR-122-5p mmu-miR-124-3p mmu-mir-132 mmu-miR-132-3p mmu-miR-136-5p mmu-miR-140-5p mmu-miR-16-5p mmu-miR-17-5p mmu-miR-19b-3p mmu-miR-24-3p mmu-miR-26a-5p mmu-miR-26b-5p mmu-miR-301b-3p mmu-miR-324-3p mmu-miR-34a-5p mmu-miR-93-5p
